# positive regulation of adenosine receptor signaling pathway

Organism: Homo sapiens
Source: Gene Ontology annotations
Aspect: biological process
Evidence codes: IBA biological aspect of ancestor; IDA direct assay; IMP mutant phenotype

Any process that activates or increases the frequency, rate or extent of the adenosine receptor signaling pathway. The adenosine receptor pathway is the series of molecular signals generated as a consequence of an adenosine receptor binding to one of its physiological ligands.

Genes annotated directly (2):
- NECAB2 (N-terminal EF-hand calcium binding protein 2): involved in, IDA PMID:17689978
- ACP3 (acid phosphatase 3): involved in, IMP PMID:18940592; IMP (has input ADORA1) PMID:22389722; IBA

Identifier: GO:0060168
Synonyms: positive regulation of adenosine receptor signalling pathway
Parent terms: is a positive regulation of G protein-coupled receptor signaling pathway; is a regulation of adenosine receptor signaling pathway
Regulates: positively regulates G protein-coupled adenosine receptor signaling pathway
